# inorganic anion transport

Organism: Macaca mulatta
Source: Gene Ontology annotations
Aspect: biological process
Evidence codes: IEA electronic annotation

The directed movement of inorganic anions into, out of or within a cell, or between cells, by means of some agent such as a transporter or pore. Inorganic anions are atoms or small molecules with a negative charge which do not contain carbon in covalent linkage.

Genes annotated directly: involved in, IEA (5):
- CHGB (chromogranin B)
- MFSD8 (major facilitator superfamily domain containing 8)
- SLC26A11 (solute carrier family 26 member 11)
- SLC25A30 (solute carrier family 25 member 30)
- SLC25A14 (solute carrier family 25 member 14)

Further genes annotated to more specific terms (128):
- TMC4 (transmembrane channel like 4)
- SLC12A9 (solute carrier family 12 member 9)
- SLC4A9 (solute carrier family 4 member 9)
- CLCN1 (chloride voltage-gated channel 1)
- SLC20A2 (solute carrier family 20 member 2)
- LOC703259
- BSND (barttin CLCNK type accessory subunit beta)
- SLC6A14 (solute carrier family 6 member 14)
- SLC61A1 (solute carrier family 61 member 1)
- VWF (von Willebrand factor)
- CFTR (CF transmembrane conductance regulator)
- SLC26A1 (solute carrier family 26 member 1)
- SLC26A4 (solute carrier family 26 member 4)
- SLC26A3 (solute carrier family 26 member 3)
- CLIC4 (chloride intracellular channel 4)
- SLC26A5 (solute carrier family 26 member 5)
- GABRA6 (gamma-aminobutyric acid type A receptor subunit alpha6)
- SLC6A1 (solute carrier family 6 member 1)
- GABRA5 (gamma-aminobutyric acid type A receptor subunit alpha5)
- VDR (vitamin D receptor)
- CLCN4 (chloride voltage-gated channel 4)
- CLCA1 (chloride channel accessory 1)
- GABRA3 (gamma-aminobutyric acid type A receptor subunit alpha3)
- GLRA4 (glycine receptor alpha 4)
- LRRC8A (leucine rich repeat containing 8 VRAC subunit A)
- SLC20A1 (solute carrier family 20 member 1)
- SLC37A4 (solute carrier family 37 member 4)
- CLCN5 (chloride voltage-gated channel 5)
- GLRA1 (glycine receptor alpha 1)
- ANKH (ANKH inorganic pyrophosphate transport regulator)
- PACC1 (proton activated chloride channel 1)
- GLRA2 (glycine receptor alpha 2)
- SLC26A8 (solute carrier family 26 member 8)
- ENPP1 (ectonucleotide pyrophosphatase/phosphodiesterase 1)
- GABRA2 (gamma-aminobutyric acid type A receptor subunit alpha2)
- SLC17A1 (solute carrier family 17 member 1)
- GABRQ (gamma-aminobutyric acid type A receptor subunit theta)
- SLC17A7 (solute carrier family 17 member 7)
- SLC37A2 (solute carrier family 37 member 2)
- ANO4 (anoctamin 4)
- CLIC1 (chloride intracellular channel 1)
- GABRB2 (gamma-aminobutyric acid type A receptor subunit beta2)
- P2RY4 (pyrimidinergic receptor P2Y4)
- SLC26A9 (solute carrier family 26 member 9)
- CLCA4 (chloride channel accessory 4)
- ANO8 (anoctamin 8)
- SLC12A4 (solute carrier family 12 member 4)
- SLC4A1 (solute carrier family 4 member 1)
- GABRP (gamma-aminobutyric acid type A receptor subunit pi)
- SLC34A1 (solute carrier family 34 member 1)
- SLC1A1 (solute carrier family 1 member 1)
- SLC4A11 (solute carrier family 4 member 11)
- OSTM1 (osteoclastogenesis associated transmembrane protein 1)
- SLC12A3 (solute carrier family 12 member 3)
- GABRB3 (gamma-aminobutyric acid type A receptor subunit beta3)
- ANO6 (anoctamin 6)
- CLIC3 (chloride intracellular channel 3)
- CLCC1 (chloride channel CLIC like 1)
- SLC12A2 (solute carrier family 12 member 2)
- SLC12A5 (solute carrier family 12 member 5)
- CLIC6 (chloride intracellular channel 6)
- SLC34A2 (solute carrier family 34 member 2)
- LOC100425888
- KCNK1 (potassium two pore domain channel subfamily K member 1)
- CLCNKB (chloride voltage-gated channel Kb)
- GLRB (glycine receptor beta)
- SLC6A2 (solute carrier family 6 member 2)
- SLC5A5 (solute carrier family 5 member 5)
- SLC26A10 (solute carrier family 26 member 10)
- RACGAP1 (Rac GTPase activating protein 1)
- GABRR3 (gamma-aminobutyric acid type A receptor subunit rho3)
- CLCN2 (chloride voltage-gated channel 2)
- SLC13A1 (solute carrier family 13 member 1)
- SLC1A3 (solute carrier family 1 member 3)
- SLC26A6 (solute carrier family 26 member 6)
- SLC17A4 (solute carrier family 17 member 4)
- CLCN3 (chloride voltage-gated channel 3)
- CLCA2 (chloride channel accessory 2)
- SLC12A1 (solute carrier family 12 member 1)
- GABRG2 (gamma-aminobutyric acid type A receptor subunit gamma2)
- GABRD (gamma-aminobutyric acid type A receptor subunit delta)
- ABCG2 (ATP binding cassette subfamily G member 2)
- ANO1 (anoctamin 1)
- BEST4 (bestrophin 4)
- SLC26A7 (solute carrier family 26 member 7)
- GABRR1 (gamma-aminobutyric acid type A receptor subunit rho1)
- SLC25A3 (solute carrier family 25 member 3)
- GABRA4 (gamma-aminobutyric acid type A receptor subunit alpha4)
- BEST1 (bestrophin 1)
- SLC12A8 (solute carrier family 12 member 8)
- SLC26A2 (solute carrier family 26 member 2)
- GABRG1 (gamma-aminobutyric acid type A receptor subunit gamma1)
- BEST2 (bestrophin 2)
- KCNQ1 (potassium voltage-gated channel subfamily Q member 1)
- CLCN7 (chloride voltage-gated channel 7)
- TTYH3 (tweety family member 3)
- XPR1 (xenotropic and polytropic retrovirus receptor 1)
- CLCN6 (chloride voltage-gated channel 6)
- ANO5 (anoctamin 5)
- ANO7 (anoctamin 7)
- CLIC5 (chloride intracellular channel 5)
- TTYH2 (tweety family member 2)
- SLC5A6 (solute carrier family 5 member 6)
- ANO10 (anoctamin 10)
- SLC37A1 (solute carrier family 37 member 1)
- GABRB1 (gamma-aminobutyric acid type A receptor subunit beta1)
- SLC12A7 (solute carrier family 12 member 7)
- GLRA3 (glycine receptor alpha 3)
- GABRE (gamma-aminobutyric acid type A receptor subunit epsilon)
- SLC12A6 (solute carrier family 12 member 6)
- AQP6 (aquaporin 6)
- LOC114669760
- LOC715292 (calcium-activated chloride channel regulator 1-like)
- GABRG3 (gamma-aminobutyric acid type A receptor subunit gamma3)
- CLIC2 (chloride intracellular channel 2)
- TTYH1 (tweety family member 1)
- SLC4A2 (solute carrier family 4 member 2)
- SLC25A10 (solute carrier family 25 member 10)
- GABRR2 (gamma-aminobutyric acid type A receptor subunit rho2)
- P2RX5 (purinergic receptor P2X 5)
- SLC4A8 (solute carrier family 4 member 8)
- SLC5A8 (solute carrier family 5 member 8)
- ANO3 (anoctamin 3)
- BEST3 (bestrophin 3)
- SLC18B1 (solute carrier family 18 member B1)
- GABRA1 (gamma-aminobutyric acid type A receptor subunit alpha1)
- CLNS1A (chloride nucleotide-sensitive channel 1A)
- SLC34A3 (solute carrier family 34 member 3)

Identifier: GO:0015698
Parent terms: is a transport
Child terms with annotated genes: sulfite transmembrane transport (1); phosphate ion transport (17); chloride transport (104); molybdate ion transport (1); iodide transport (8); thiosulfate transport (1); inorganic diphosphate transport (2); borate transport (1); inorganic anion import across plasma membrane (1); nitrate import (3); sulfate transmembrane transport (14)
